adenine transmembrane transporter activity
Sus scrofa, Gene Ontology annotations

Enables the transfer of adenine, 6-aminopurine, from one side of a membrane to the other.

Identifier: GO:0015207
Parent terms: is a purine nucleobase transmembrane transporter activity
Aspect: molecular function
Evidence codes: IEA electronic annotation

Genes annotated directly (1):
- SLC29A2 (solute carrier family 29 member 2): enables, IEA
